# regulation of transcription regulatory region DNA binding

Organism: Homo sapiens
Source: miEAA, miRPathDB GO Biological process mature

microRNAs (13):
hsa-miR-92a-3p, hsa-miR-29b-3p, hsa-miR-125a-5p, hsa-miR-200a-5p, hsa-miR-4790-5p, hsa-miR-590-5p, hsa-miR-574-3p, hsa-miR-128-3p, hsa-miR-25-3p, hsa-miR-128-1-5p, hsa-miR-491-5p, hsa-miR-223-3p, hsa-miR-181a-5p
